GO term: transmembrane receptor protein tyrosine kinase adaptor activity
Species: Drosophila melanogaster
Database: Gene Ontology annotations
Description: The binding activity of a molecule that brings together a transmembrane receptor protein tyrosine kinase and one or more other molecules, permitting them to function in a coordinated way.
Identifier: GO:0005068
Synonyms: transmembrane receptor protein tyrosine kinase adaptor protein activity
Parent terms: is a signaling receptor complex adaptor activity; is a receptor tyrosine kinase binding
Aspect: molecular function
Evidence codes: IBA biological aspect of ancestor; IDA direct assay; IPI physical interaction; ISS sequence or structural similarity

Genes annotated directly (5):
- stumps (stumps): enables, IDA (has input htl; has input csw; has input csw; has input btl) PMID:15082772; IDA (has input htl; has input Src64B; part of fibroblast growth factor receptor signaling pathway) PMID:20154139
- chico (chico): enables, IBA
- CG13398 (uncharacterized protein): enables, ISS; IBA
- Lnk (Lnk): enables, IPI with chico, InR (part of insulin receptor signaling pathway) PMID:23590848; IBA
- csw (corkscrew): enables, IPI with tor (part of torso signaling pathway) PMID:10882065; IPI with sev, dos PMID:9582352; IPI with tor, drk (part of torso signaling pathway) PMID:9885560
